Metolazone Action Pathway
Rattus norvegicus, SMPDB, Enrichment Map gene sets

Identifier: SMP0000105
Note: members projected from human orthologs

Genes (29):
- Slc22a6 (solute carrier family 22 member 6)
- Atp1a2 (ATPase Na+/K+ transporting subunit alpha 2)
- Slc22a2 (solute carrier family 22 member 2)
- Atp1b1 (ATPase Na+/K+ transporting subunit beta 1)
- Scnn1b (sodium channel epithelial 1 subunit beta)
- Slc12a6 (solute carrier family 12, member 6)
- Atp1b2 (ATPase Na+/K+ transporting subunit beta 2)
- Slc7a7 (solute carrier family 7 member 7)
- Slc7a5 (solute carrier family 7 member 5)
- Clcnkb (chloride voltage-gated channel Kb)
- Slc3a2 (solute carrier family 3 member 2)
- Slc38a4 (solute carrier family 38, member 4)
- Slc12a3 (solute carrier family 12 member 3)
- Slc7a8 (solute carrier family 7 member 8)
- Slc12a1 (solute carrier family 12 member 1)
- Slc6a20a (solute carrier family 6 member 20a)
- Atp1a1 (ATPase Na+/K+ transporting subunit alpha 1)
- Atp1a4 (ATPase Na+/K+ transporting subunit alpha 4)
- Slc1a1 (solute carrier family 1 member 1)
- Atp1a3 (ATPase Na+/K+ transporting subunit alpha 3)
- Scnn1g (sodium channel epithelial 1 subunit gamma)
- Atp1b3 (ATPase Na+/K+ transporting subunit beta 3)
- Fxyd2 (FXYD domain-containing ion transport regulator 2)
- Scnn1a (sodium channel epithelial 1 subunit alpha)
- Slc14a2 (solute carrier family 14 member 2)
- Nr3c2 (nuclear receptor subfamily 3, group C, member 2)
- Slc7a9 (solute carrier family 7 member 9)
- Slc3a1 (solute carrier family 3 member 1)
- Slc7a6 (solute carrier family 7 member 6)
